Signature: Breast_Modlich05_31genes
Species: Homo sapiens
Database: GeneSigDB
Description: Table 5. Top 31 genes extracted from two different models from PLS-DA SIMCA.
Tissue: Breast
Study organism: Human
Platform: affy_U133A
Source paper: PMID 16091131, Table51

Genes (29):
BTBD2, CCNB2, CD2BP2, MKI67, RBM47, RPL17, DKC1, LRIG1, PRKAB1, KPNA2, HDAC2, XPA, PRR15L, SRR, ASNS, GNG12, IMPDH2, PLA2G7, MAD2L1, APBB2, CCNG1, FHL2, NSA2, PDHB, EXOSC9,
PLCXD1, DCTN4, DDB2, ARL3
